# acetaldehyde dehydrogenase (NADP+) activity

Organism: Escherichia coli K-12
Source: Gene Ontology annotations
Aspect: molecular function
Evidence codes: EXP inferred from experiment; IEA electronic annotation

Catalysis of the reaction: acetaldehyde + NADP+ + H2O = acetate + NADPH + 2 H+.

Genes annotated directly (1):
- aldB (aldehyde dehydrogenase B): enables, EXP PMID:15659684; IEA

Identifier: GO:0140088
Parent terms: is a aldehyde dehydrogenase (NADP+) activity
